GO term: cinnamate beta-D-glucosyltransferase activity
Species: Arabidopsis thaliana
Database: Gene Ontology annotations
Description: Catalysis of the reaction: trans-cinnamate + UDP-D-glucose = 1-O-trans-cinnamoyl-beta-D-glucopyranose + UDP.
Identifier: GO:0050412
Synonyms: cinnamate b-D-glucosyltransferase activity; cinnamate glucosyltransferase activity
Parent terms: is a UDP-glucosyltransferase activity
Aspect: molecular function
Evidence codes: EXP inferred from experiment; IEA electronic annotation

Genes annotated directly (3):
- UGT84A1 (UDP-Glycosyltransferase superfamily protein): enables, EXP PMID:11042211; EXP PMID:11187886; IEA
- UGT84A3 (UDP-Glycosyltransferase superfamily protein): enables, EXP PMID:11042211; EXP PMID:11187886; IEA
- UGT84A4 (UDP-Glycosyltransferase superfamily protein): enables, EXP PMID:11187886; IEA
